Organism: Homo sapiens
Source: ChEA3 tissue library, muscle
Content: genes co-expressed with the factor in samples of this tissue

Co-expressed genes (300):
NEUROG2, C1DP2, TRIM64FP, ZNF296, FAM90A27P, RFPL1, KLF18, CTC-360J11.5, RP11-366M4.8, NT5C1B-RDH14, RP11-366M4.14, PRAMEF36P, TRIM49C, KHDC1L, PRAMEF9, RFPL2, PRAMEF13, NXF1, NLRP4, TPRX1, ZSCAN5C, TRIM64, PRAMEF26, TRIM43, NT5C1B,
PNP, RP11-60C6.8, TRIM43CP, KRT19P1, PRAMEF25, PRSS58, ZNF705EP, STARP1, SLC34A2, TPRX2, PRAMEF33, AC073135.3, CCNA1, CTB-25J19.1, PRR23D2, TRIM43B, ZNF705A, AC073135.2, RP11-432M8.2, CTD-2132H18.5, ZNF705D, TRIM51BP, RP11-554D14.4, FAM90A28P, KHDC1P1,
TRIM51CP, RFPL3S, PRAMEF8, FRG2B, ZSCAN4, ZSCAN5DP, RP11-123G9.1, RP11-321E2.13, PRR23D1, PRAMEF15, TRIM51, RP11-440D17.5, ALYREF, RP11-257K9.8, TRIM51EP, FAM90A25P, RP11-56P9.4, RP11-432M8.17, RFPL4B, TRIM53CP, FRG2, INSM1, HNRNPCL2, RP11-60C6.5, FAM90A2P,
RPL7P35, RBBP6, DEFB119, TRIM48, HNRNPCL3, RP11-313I2.10, RP11-506B6.7, MBD3L5, AL008723.1, ZNF705G, DNTT, CTC-360J11.6, FOXR1, TRIM51DP, PRAMEF28P, RP11-265D19.6, PRAMEF20, CTC-512J14.5, SRSF8, TRIM49B, RP11-432M8.11, ZNF280A, PRAMEF14, ZNF217, BHLHE22,
RP11-432M8.13, RP11-60C6.6, PRAMEF6, CTD-2325A15.3, RBMXP4, RP11-432M8.8, GTF2F1, ODC1, C1DP3, FAM90A10, SIAH1, RP11-360K13.2, FAM90A17, RFPL3, KDM4E, TRIM51HP, PRAMEF5, ATP5PBP3, TRIM64EP, PRAMEF12, TAF4B, PRAMEF1, RP11-321E2.5, DUXA, RP11-56P9.11,
RP11-735A19.2, KLF17, SSU72L5, MBD3L2, ALPG, FRG2EP, LEUTX, AC004870.5, DBR1, TRIM51G, SSU72L4, HNRNPCL1, RP11-321E2.6, RP11-357K9.2, TRIM53BP, ZSCAN5B, PRELID3BP4, PRAMEF11, RP11-432M8.9, B3GALNT2P1, SPANXN3, TRIM51FP, PRAMEF17, ZNHIT6, RP11-366M4.19,
RP11-435F17.3, MBD3L3, OR2B6, PRAMEF18, RP11-707M1.9, DPPA3, C1DP4, NFYA, RP11-72M10.5, FRG2C, TRIM53AP, CLEC17A, PRAMEF10, RP11-10F11.3, CTR9, USP17L8, TAS2R2, RP11-1217F2.22, RP11-321E2.11, DDIAS, DUSP21, AL031601.4, SLC10A4, TRIM64B, PRELID3BP6,
SPTY2D1, TFIP11, PRAMEF22, RP11-440D17.1, CKBP1, RP11-107P7.1, RP11-72M10.8, AC009237.4, SSU72L2, SNAI1P1, PRAMEF7, PRAMEF34P, NUP58P1, ZIM3, RP11-738O11.9, KLHL15, PRAMEF30P, AC018892.8, PHB1P11, RP11-432M8.3, ZNF214, RP11-351I21.7, KRT8P50, ATP5PBP7, FAHD2P1,
RP11-313I2.7, SETP21, BRDTP1, PTP4A1, TRIM49D1, USP29, ZNF551, CTC-287O8.1, CTB-14A14.2, ZNF679, PSPN, MAP2K4P1, RP11-1236K1.8, RP1-102E24.6, RP11-63E5.1, OR2W6P, PRAMEF2, TRIM49D2, HMGB3P23, PRAMEF27, TRIM36, FAM90A13, SYNJ1, EMBP1, TRIM60,
BECN2, ARC, EEF1A1P36, RP11-321E2.10, FAM90A23, RP11-1195F20.7, C8orf33, RP11-88I21.1, PRAMEF4, RP11-292I17.1, SIRT1, RP11-432M8.19, H1-6, RP11-365H23.1, RP11-163O19.16, ZNF735, MED26, FBXO33, SRRT, RP11-456P18.2, RP11-219H23.2, AC084121.17, RP11-471N19.1, PRAMEF32P, ZNF705B,
FAM90A9, RP11-314N2.2, HOXB6, CCR8, UBTFL6, USP17L2, RP11-680E19.2, SOX9, CT476828.11, CT476828.22, FRG2FP, PIGHP1, TRIM64C, EIF4A3, PRR20C, SPAG11A, FOXO1B, APOOP2, YTHDC1, FAM90A7, PRAMEF35P, PRR20A, PRR20B, PRR20D, PRR20E,
UTS2, LIPF, TRIM64DP, CDKN2AIP, RP11-358N4.6, RP11-707M1.7, SPANXN5, AVPI1, KPNA2, TRPC5OS, TRIM49, ALG1L9P, KBTBD8, DPPA3P2, RP11-72M10.2, HTR1A, TMEM81, OXSR1, BRD2, RP1-131F15.2, PABPN1, MS4A6E, FAM90A12, SSU72L6, BORA

Transcription factor: EOMES (eomesodermin)
